ZNF470 (zinc finger protein 470)
Homo sapiens, ChEA3 tissue library, lung

Content: genes co-expressed with the factor in samples of this tissue

Co-expressed genes (300):
ABCB9, AP4S1, CDKL5, NPAP1, OPA3, TRPM3, SPP2, CFAP92, ZBTB8B, AC156455.2, C12orf60, ZNF169, PEX26, TOGARAM2, KIR3DX1, ZNF713, ZNF850, SPC25, AC008565.1, ZNF385C, ABRAXAS1, FBXO24, MYO15A, ZNF225, FAM221A,
MCF2L2, RP11-308D16.2, MAB21L3, LINC02898, NME6, MTRFR, CFAP97D1, CCDC122, SLC13A5, ADCY2, ZNF445, ZNF585B, WTIP, ASB3, ZNF519, PDE12, C4BPB, SRD5A1, SHC4, ALG11, ZNF506, GABPB2, ANKLE1, KCNB1, AC008132.13,
PCDHA4, CA5A, GYG2P1, RP11-10O17.1, L2HGDH, RP11-74M13.4, FLG2, RPS6KA5, ZNF619, RP11-307A17.2, CYP46A1, C4orf36, ZSCAN30, MYLK3, MGAT4C, GADL1, ACSM2B, ACSM2A, EYS, ZNF785, ZNF670-ZNF695, ZNF562, FGF13, GLIPR1L2, CYB5R5,
UNC80, TPTE2P2, UNC79, RP11-153M7.3, HTN1, ZNF793, CCDC125, XKR9, AL023806.1, ZNF788P, LDHAL6CP, POTEC, ACOT11, RDH16, SLC25A34, INO80C, ZNF665, TBC1D32, CFAP69, ZC3H11D, NIBAN3, AP002962.1, KIAA2012, HERC2P5, DPY19L2P2,
ZNF471, SLC30A3, LRRTM4, HERC2P8, CCDC90B, SLC35E3, AC008072.1, ZNF419, GSG1, TMEM212, IGFL4, ZNF766, CCDC169, EFCAB3, ASB18, BCL2L15, HELB, PGM5P2, ATP9B, DMAC2L, CSMD3, CLN5, FAM47E, TMEM182, KIAA1328,
RSPH3, CNKSR3, CTD-2554C21.2, REXO1L1P, OR4A14P, RGMA, SCN3B, RP11-536C10.3, ANKRD30BP2, EPPIN, CECR7, BLOC1S6, SLC22A25, DYNAP, CYSLTR1, HAMP, STK33, ADAMTSL3, ATP10B, STAG3L2, ANKRD20A3P, FAM228B, EFCAB11, ERVW-1, RP1-76C18.1,
SULT1B1, INTU, CEP43, UTS2B, NEGR1, TRIM69, C15orf40, GNRHR2, MED9, METTL21A, RP11-402K9.1, RP11-47I22.4, RP11-749H20.3, ZNF493, TCF23, ZNF383, MTO1, NXNL2, OPHN1, KLHL33, CCDC30, REDIC1, OPRM1, LRRC57, RP11-526A4.1,
MROH7, KPNA5, FBXO15, LYRM7, MYORG, P2RX5-TAX1BP3, TBC1D8B, FSIP2, MIPOL1, HTRA4, ORC4, APOL4, TMEM45A, CYB5R4, CRYBB2P1, FAM241A, UGT8, ANKRD20A8P, TPH2, CT476828.21, CT476828.5, PKD1L2, USP6, ZNF37BP, RASEF,
EFCAB6, PACRGL, SLC36A2, ABCC9, CES3, PATE4, CT476828.20, XKR4, FRK, SLCO1A2, HTN3, SPTLC3, CAPS2, FOXD4L5, DUX4L19, ASPA, TECRL, SLC2A5, TTC7B, ZNF321P, RP11-9J18.1, SERPINA10, PARP15, SCART1, TCTN1,
CHP2, ZNF844, PDE6A, GTF2IP13, ZNF527, RP1L1, SKINT1L, NOPCHAP1, WDPCP, ZKSCAN3, DUX4L26, ABCA9, B4GALNT2, RPS6KL1, TBC1D29P, LCLAT1, SPINK9, CFAP54, HLA-L, ZNF829, FBXL20, TCAF2, RP5-1000K24.2, NFX1, ZNF480,
CYP3A43, GPALPP1, GOLGA8F, TRIM66, ABHD12B, NOS1, CCDC144A, SFXN2, RP5-1063M23.3, RP11-192H23.4, GSTZ1, CYP3A5, ZNF667, FTO, TEX9, HSD17B2, ZNF549, ODF2L, ZNF716, BBS5, ROCK1P1, UQCC1, C2CD3, RAD51D, HHLA1,
NEDD4, STK3, CDC27P1, AC009299.4, PGBD2, RGSL1, PUS7L, RILPL1, USP17L11, RNF115, RPL3L, GRIN2B, ELOC, RP11-432M8.5, ATXN3, AL360294.1, SLC6A20, OPRD1, GALR1, EPB41L4A, LRTM3, CACNB4, KCNV1, SSBP2, PPIP5K2
